GO term: negative regulation of mitotic sister chromatid separation
Species: Schizosaccharomyces pombe
Database: Gene Ontology annotations
Description: Any process that stops, prevents or reduces the frequency, rate or extent of mitotic sister chromatid separation.
Identifier: GO:2000816
Synonyms: negative regulation of mitotic sister chromatid resolution; negative regulation of sister chromatid separation during mitosis
Parent terms: is a regulation of mitotic sister chromatid separation; is a negative regulation of mitotic sister chromatid segregation; is a negative regulation of chromosome separation
Regulates: negatively regulates mitotic sister chromatid separation
Child terms with annotated genes: negative regulation of mitotic metaphase/anaphase transition (13)
Aspect: biological process
Evidence codes: IMP mutant phenotype

Genes annotated directly (1):
- cut2 (securin cut2): involved in, IMP PMID:8632802

Further genes annotated to more specific terms (13):
ark1, bub1, bub3, dma1, hhp2, mad1, mad2, mad3, mph1, skp1, slp1, spc7, SPOM_SPAC6B12.13
